# cellular response to mineralocorticoid stimulus

Organism: Homo sapiens
Source: Gene Ontology annotations
Aspect: biological process
Evidence codes: IEA electronic annotation; ISS sequence or structural similarity

Any process that results in a change in state or activity of a cell (in terms of movement, secretion, enzyme production, gene expression, etc.) as a result of a mineralocorticoid stimulus. Mineralocorticoids are hormonal C21 corticosteroids synthesized from cholesterol and characterized by their similarity to aldosterone. Mineralocorticoids act primarily on water and electrolyte balance.

Genes annotated directly (2):
- EDN1 (endothelin 1): involved in, IEA
- GPER1 (G protein-coupled estrogen receptor 1): involved in, ISS

Further genes annotated to more specific terms (7):
AIFM1 FOXO3 HCN2 SCNN1A SCNN1B SCNN1D SCNN1G

Identifier: GO:0071389
Parent terms: is a response to mineralocorticoid; is a cellular response to corticosteroid stimulus
Child terms with annotated genes: cellular response to corticosterone stimulus (1); cellular response to aldosterone (6)
